Disease: schizophrenia
Species: Caenorhabditis elegans
Database: Alliance of Genome Resources disease annotations
Description: A psychotic disorder that is characterized by a disintegration of thought processes and of emotional responsiveness.
Identifier: DOID:5419
Synonyms: dementia praecox; schizophrenia-1; schizophrenias; SCHIZOPHRENIA SUSCEPTIBILITY LOCUS, CHROMOSOME 1p-RELATED; schizophrenia with or without an affective disorder; schizophrenic disorder
Parent terms: is a psychotic disorder
Child terms with annotated genes: schizophrenia 4 (1); schizophrenia 15 (1); schizophrenia 18 (1); schizophrenia 19 (1); paranoid schizophrenia (3)
Evidence codes: IEA electronic annotation

Associated genes (174):
- ddo-2: implicated via orthology, IEA based on DAO (Hsa)
- unc-116: implicated via orthology, IEA based on KIF5C (Hsa)
- dop-2: marker via orthology, IEA based on DRD2 (Hsa) | implicated via orthology, IEA based on DRD3 (Hsa)
- ric-4: implicated via orthology, IEA based on Snap25 (Mmu)
- bec-1: marker via orthology, IEA based on Becn1 (Rno)
- cca-1: implicated via orthology, IEA based on CACNA1I (Hsa)
- kcnl-2: implicated via orthology, IEA based on KCNN3 (Hsa)
- lin-12: implicated via orthology, IEA based on NOTCH4 (Hsa)
- let-756: implicated via orthology, IEA based on FGF1 (Hsa)
- osm-9: implicated via orthology, IEA based on TRPV3 (Hsa)
- par-5: implicated via orthology, IEA based on Ywhaz (Mmu)
- dat-1: implicated via orthology, IEA based on Slc6a3 (Mmu)
- mpk-1: marker via orthology, IEA based on MAPK3 (Hsa)
- mgl-1: marker via orthology, IEA based on Grm2 (Rno)
- gap-2: implicated via orthology, IEA based on Syngap1 (Mmu)
- gsk-3: marker via orthology, IEA based on GSK3B (Hsa), Gsk3b (Rno) | implicated via orthology, IEA based on GSK3B (Hsa)
- nhr-6: implicated via orthology, IEA based on Nr4a2 (Mmu)
- gln-2: marker via orthology, IEA based on GLUL (Hsa)
- src-2: implicated via orthology, IEA based on FYN (Hsa)
- F47B3.3: marker via orthology, IEA based on PLLP (Hsa)
- mthf-1: implicated via orthology, IEA based on MTHFR (Hsa)
- acr-10: implicated via orthology, IEA based on CHRNA7 (Hsa), Chrna7 (Mmu), Chrna7 (Rno)
- eat-3: marker via orthology, IEA based on OPA1 (Hsa)
- mgl-3 (G-protein coupled receptors family 3 profile domain-containing protein): implicated via orthology, IEA based on GRM8 (Hsa)
- mbl-1: marker via orthology, IEA based on MBNL1 (Hsa)
- acr-9: implicated via orthology, IEA based on CHRNA7 (Hsa), Chrna7 (Mmu), Chrna7 (Rno)
- jkk-1 (Dual specificity mitogen-activated protein kinase kinase jkk-1): implicated via orthology, IEA based on Map2k7 (Mmu)
- gsa-1: implicated via orthology, IEA based on Gnas (Mmu)
- chil-2: implicated via orthology, IEA based on CHI3L1 (Hsa)
- got-2.1 (Aspartate aminotransferase): marker via orthology, IEA based on Got2 (Rno)
- mel-32: implicated via orthology, IEA based on shmt2 (Dre)
- aman-2: implicated via orthology, IEA based on man2a2 (Dre)
- chil-17: implicated via orthology, IEA based on CHI3L1 (Hsa)
- tax-6: marker via orthology, IEA based on PPP3CA (Hsa), PPP3CB (Hsa), PPP3CC (Hsa), Ppp3cb (Rno) | implicated via orthology, IEA based on PPP3CC (Hsa)
- nlg-1: implicated via orthology, IEA based on Nlgn2 (Mmu)
- acn-1: marker via orthology, IEA based on ACE (Hsa)
- egl-19: implicated via orthology, IEA based on cacna1da (Dre)
- age-1: implicated via orthology, IEA based on PIK3CD (Hsa); IEA based on Pik3cd (Rno)
- acr-19: implicated via orthology, IEA based on CHRNA7 (Hsa), Chrna7 (Mmu), Chrna7 (Rno)
- kmo-2: marker via orthology, IEA based on KMO (Hsa) | implicated via orthology, IEA based on Kmo (Rno)
- glct-6: implicated via orthology, IEA based on B3GAT2 (Hsa)
- glct-4: implicated via orthology, IEA based on B3GAT2 (Hsa)
- glct-5: implicated via orthology, IEA based on B3GAT2 (Hsa)
- cal-3: marker via orthology, IEA based on CABP1 (Hsa)
- klp-11 (Kinesin-like protein): implicated via orthology, IEA based on Kif3b (Mmu)
- ddo-3: implicated via orthology, IEA based on DAO (Hsa)
- glct-1: implicated via orthology, IEA based on B3GAT2 (Hsa)
- aph-2: implicated via orthology, IEA based on NCSTN (Hsa), Ncstn (Mmu)
- glct-2 (Galactosylgalactosylxylosylprotein 3-beta-glucuronosyltransferase): implicated via orthology, IEA based on B3GAT2 (Hsa)
- unc-76: marker via orthology, IEA based on FEZ1 (Hsa)
- gldi-2: implicated via orthology, IEA based on LRP8 (Hsa)
- ntr-2: implicated via orthology, IEA based on Avpr1a (Mmu)
- sma-9: implicated via orthology, IEA based on Hivep2 (Mmu)
- chil-23: implicated via orthology, IEA based on CHI3L1 (Hsa)
- kmo-1: marker via orthology, IEA based on KMO (Hsa) | implicated via orthology, IEA based on Kmo (Rno)
- ntr-1: implicated via orthology, IEA based on Avpr1a (Mmu)
- serr-1: implicated via orthology, IEA based on Srr (Mmu)
- nmr-2: marker via orthology, IEA based on GRIN2D (Hsa), Grin2b (Rno) | implicated via orthology, IEA based on GRIN2A (Hsa), GRIN2B (Hsa)
- gras-1: marker via orthology, IEA based on TAMALIN (Hsa), Tamalin (Rno)
- lin-1: marker via orthology, IEA based on ELK1 (Hsa)
- chil-8: implicated via orthology, IEA based on CHI3L1 (Hsa)
- mdt-15: implicated via orthology, IEA based on MED15 (Hsa)
- acr-25: implicated via orthology, IEA based on CHRNA7 (Hsa), Chrna7 (Mmu), Chrna7 (Rno)
- haao-1: marker via orthology, IEA based on HAAO (Hsa)
- src-1: implicated via orthology, IEA based on FYN (Hsa)
- rme-2: marker via orthology, IEA based on EGF (Hsa)
- let-765: implicated via orthology, IEA based on sbno1 (Dre)
- akt-2: marker via orthology, IEA based on AKT1 (Hsa) | implicated via orthology, IEA based on AKT1 (Hsa), Akt1 (Mmu), akt3a (Dre), akt3b (Dre)
- acr-7: implicated via orthology, IEA based on CHRNA7 (Hsa), Chrna7 (Mmu), Chrna7 (Rno)
- acr-14: implicated via orthology, IEA based on CHRNA7 (Hsa), Chrna7 (Mmu), Chrna7 (Rno)
- haf-7: implicated via orthology, IEA based on TAP1 (Hsa)
- cht-1: implicated via orthology, IEA based on CHI3L1 (Hsa)
- ser-1: marker via orthology, IEA based on Htr2a (Rno) | implicated via orthology, IEA based on HTR2A (Hsa)
- snn-1: implicated via orthology, IEA based on SYN2 (Hsa)
- unc-25: implicated via orthology, IEA based on GAD1 (Hsa), GAD2 (Hsa) | marker via orthology, IEA based on GAD1 (Hsa)
- ocr-2: implicated via orthology, IEA based on TRPV3 (Hsa)
- nonu-1: implicated via orthology, IEA based on CNP (Hsa)
- met-2 (Histone-lysine N-methyltransferase met-2): marker via orthology, IEA based on SETDB1 (Hsa)
- ace-2: marker via orthology, IEA based on BCHE (Hsa)
- unc-44: implicated via orthology, IEA based on ANK3 (Hsa) | marker via orthology, IEA based on ANK3 (Hsa)
- gst-10: implicated via orthology, IEA based on GSTM1 (Hsa)
- ash-2: marker via orthology, IEA based on Ash2l (Rno)
- nlr-1: implicated via orthology, IEA based on CNTNAP2 (Hsa)
- ttx-7: implicated via orthology, IEA based on IMPA2 (Hsa)
- chil-13: implicated via orthology, IEA based on CHI3L1 (Hsa)
- chil-11: implicated via orthology, IEA based on CHI3L1 (Hsa)
- let-363: implicated via orthology, IEA based on Mtor (Rno)
- lis-1: marker via orthology, IEA based on PAFAH1B1 (Hsa)
- paic-1: implicated via orthology, IEA based on PAICS (Hsa)
- nud-2: marker via orthology, IEA based on NDEL1 (Hsa)
- cal-1: marker via orthology, IEA based on CABP1 (Hsa)
- chil-24: implicated via orthology, IEA based on CHI3L1 (Hsa)
- cnb-1: implicated via orthology, IEA based on Ppp3r1 (Mmu)
- pak-1: implicated via orthology, IEA based on PAK1 (Hsa)
- atf-7: marker via orthology, IEA based on ATF2 (Hsa)
- rbr-2 (Lysine-specific demethylase rbr-2): marker via orthology, IEA based on Kdm5c (Rno)
- cnnm-1: implicated via orthology, IEA based on cnnm2b (Dre)
- glct-3: implicated via orthology, IEA based on B3GAT2 (Hsa)
- jac-1: implicated via orthology, IEA based on CTNND2 (Hsa)
- mek-1: implicated via orthology, IEA based on Map2k7 (Mmu)
- eat-2: implicated via orthology, IEA based on CHRNA7 (Hsa), Chrna7 (Mmu), Chrna7 (Rno)
- unc-10: implicated via orthology, IEA based on Rim (Dme)
- acr-15: implicated via orthology, IEA based on CHRNA7 (Hsa), Chrna7 (Mmu), Chrna7 (Rno)
- bcl-11: implicated via orthology, IEA based on BCL11A (Hsa)
- dop-3 (Dopamine receptor 3): implicated via orthology, IEA based on DRD3 (Hsa) | marker via orthology, IEA based on DRD2 (Hsa)
- egl-27: implicated via orthology, IEA based on ATN1 (Hsa)
- ftt-2: implicated via orthology, IEA based on Ywhaz (Mmu)
- magi-1: implicated via orthology, IEA based on Magi2 (Mmu)
- Y69A2AR.18: marker via orthology, IEA based on Atp5f1c (Rno)
- mom-5: implicated via orthology, IEA based on FZD3 (Hsa)
- gln-3: marker via orthology, IEA based on GLUL (Hsa)
- acr-16: implicated via orthology, IEA based on CHRNA7 (Hsa), Chrna7 (Mmu), Chrna7 (Rno)
- nmr-1: implicated via orthology, IEA based on Grin1 (Mmu)
- lsd-1: marker via orthology, IEA based on Kdm1a (Rno)
- ppm-1.G: implicated via orthology, IEA based on Ppm1g (Mmu)
- cnnm-3: implicated via orthology, IEA based on cnnm2b (Dre)
- shn-1 (Protein shank): implicated via orthology, IEA based on Shank3 (Mmu)
- fkh-7: implicated via orthology, IEA based on FOXP1 (Hsa), FOXP2 (Hsa)
- let-23 (Receptor tyrosine-protein kinase let-23;receptor protein-tyrosine kinase): marker via orthology, IEA based on EGFR (Hsa), Erbb4 (Rno)
- mgl-2: marker via orthology, IEA based on GRM5 (Hsa) | implicated via orthology, IEA based on Grm5 (Mmu)
- glr-1: implicated via orthology, IEA based on GRIA4 (Hsa); IEA based on GRIK1 (Hsa)
- kin-3: implicated via orthology, IEA based on CkIIα (Dme)
- gln-1: marker via orthology, IEA based on GLUL (Hsa)
- cat-1: implicated via orthology, IEA based on SLC18A1 (Hsa)
- arx-3: marker via orthology, IEA based on ARPC1A (Hsa), ARPC1B (Hsa)
- gar-3: implicated via orthology, IEA based on CHRM2 (Hsa)
- ddo-1: implicated via orthology, IEA based on DAO (Hsa)
- akt-1: implicated via orthology, IEA based on AKT1 (Hsa), Akt1 (Mmu), akt3a (Dre), akt3b (Dre) | marker via orthology, IEA based on AKT1 (Hsa)
- nab-1: marker via orthology, IEA based on PPP1R9B (Hsa)
- gyf-1: implicated via orthology, IEA based on gigyf2 (Dre)
- snf-11: implicated via orthology, IEA based on Slc6a1 (Mmu)
- cpx-1: implicated via orthology, IEA based on Cplx2 (Mmu)
- tbp-1: implicated via orthology, IEA based on TBP (Hsa)
- F07F6.8: implicated via orthology, IEA based on APOL2 (Hsa)
- set-2: implicated via orthology, IEA based on Setd1a (Mmu)
- frm-8: marker via orthology, IEA based on Frmpd4 (Rno)
- blos-1: implicated via orthology, IEA based on Blos1 (Dme)
- hlh-2: implicated via orthology, IEA based on Tcf4 (Mmu)
- gln-5: marker via orthology, IEA based on GLUL (Hsa)
- daao-1 (D-amino-acid oxidase): implicated via orthology, IEA based on DAO (Hsa)
- ncam-1: marker via orthology, IEA based on NCAM1 (Hsa)
- nrx-1 (Neurexin-3-beta): implicated via orthology, IEA based on NRXN1 (Hsa), Nrxn1 (Mmu)
- pde-4: marker via orthology, IEA based on Pde4a (Rno), Pde4d (Rno)
- kpc-1: implicated via orthology, IEA based on Fur1 (Dme)
- arx-1: marker via orthology, IEA based on ACTR3 (Hsa), Actr3 (Rno)
- F28H1.4: marker via orthology, IEA based on PLLP (Hsa)
- hsp-1: implicated via orthology, IEA based on HSPA1A (Hsa), HSPA1B (Hsa), HSPA1L (Hsa)
- chil-18 (GH18 domain-containing protein): implicated via orthology, IEA based on CHI3L1 (Hsa)
- lad-2: implicated via orthology, IEA based on CHL1 (Hsa); IEA based on L1CAM (Hsa)
- ocr-1: implicated via orthology, IEA based on TRPV3 (Hsa)
- tph-1: implicated via orthology, IEA based on TPH1 (Hsa)
- spr-5: marker via orthology, IEA based on Kdm1a (Rno)
- acr-11: implicated via orthology, IEA based on CHRNA7 (Hsa), Chrna7 (Mmu), Chrna7 (Rno)
- glr-2: implicated via orthology, IEA based on GRIA4 (Hsa)
- srgp-1: implicated via orthology, IEA based on Srgap3 (Mmu)
- ref-2: implicated via orthology, IEA based on Zic2 (Mmu)
- gst-23 (Glutathione S-transferase): implicated via orthology, IEA based on GSTM1 (Hsa)
- prdh-1: implicated via orthology, IEA based on PRODH (Hsa), slgA (Dme)
- got-2.2: marker via orthology, IEA based on Got2 (Rno)
- pat-2: implicated via orthology, IEA based on ITGA8 (Hsa)
- F59F5.3: implicated via orthology, IEA based on Pdgfrb (Mmu)
- npr-24: implicated via orthology, IEA based on OPRM1 (Hsa)
- gln-6: marker via orthology, IEA based on GLUL (Hsa)
- cnnm-2: implicated via orthology, IEA based on cnnm2b (Dre)
- ufd-1: implicated via orthology, IEA based on UFD1 (Hsa)
- chil-15: implicated via orthology, IEA based on CHI3L1 (Hsa)
- haf-8: implicated via orthology, IEA based on TAP1 (Hsa)
- ocr-4: implicated via orthology, IEA based on TRPV3 (Hsa)
- ace-1: marker via orthology, IEA based on BCHE (Hsa)
- lin-49: implicated via orthology, IEA based on BRD1 (Hsa)
- npr-28: implicated via orthology, IEA based on OPRM1 (Hsa)
- gex-2: implicated via orthology, IEA based on CYFIP1 (Hsa)
- mbd-2: implicated via orthology, IEA based on MBD2 (Hsa)
- ucp-4: implicated via orthology, IEA based on SLC25A27 (Hsa)

Further genes annotated to more specific terms (3):
- glt-4 (Amino acid transporter;Putative sodium-dependent excitatory amino acid transporter glt-4)
- rbm-12 (RRM domain-containing protein)
- vab-3 (Paired box protein 6 homolog)
